Organism: Homo sapiens
Source: ChEA3 tissue library, fibroblast
Content: genes co-expressed with the factor in samples of this tissue

Co-expressed genes (300):
SLC4A5, AC010886.2, WDR17, SHISAL2A, USHBP1, PNPLA1, GALR1, GOLGA6L22, PRR13P5, FCRL1, IL40, CPAMD8, C8orf74, MAK, DNAAF6, CTB-1048E9.7, ZNF583, FTLP10, RPS3AP40, IL2RA, MRPS33, ACACB, ADGRG4, RP11-713H12.1, AC009961.2,
ANOS2P, MED15P9, CCDC158, TINCR, MISO1, RILPL2, DRAXIN, AMD1P4, CATSPERB, MTATP6P27, AIM2, RP11-555K12.1, VMAC, UNC13C, TRIT1, SCML4, RP11-7G12.1, DRC7, CHRNA7, IFNLR1, ZBTB8A, NFAM1, DSTYK, LRRC57, DIP2A,
ANKRD36BP2, CA6, ZKSCAN3, RPS6KA3, CEP250, KLK11, SEPTIN12, TEX13C, ZNF737, LYPD5, PRDM5, BARX2, ZNF554, RTBDN, RPL23AP21, LY9, FTLP3, FAM186A, TMPRSS11BNL, RP11-307A17.2, TMEM91, PTCHD1, NWD1, PXYLP1, TMEM134,
WHAMM, AC007969.5, AL354828.1, TMPRSS2, RTN3P1, KIF6, DHODH, RPL7P41, TCAF2, SYNE4, DOC2B, ARHGAP42P4, CLK4, SLC26A8, HPSE, GLB1L2, FCRL2, GSDMA, WHAMMP2, AC016691.2, FRRS1L, TPT1P6, ATP1A2, NOS1, SLC44A3-AS1,
CCDC122, DCDC1, SMIM11B, PRRG4, TERB1, CEP19, CA5A, SANBR, SPACA9, ZNF506, ONECUT3, UBE2Q2P2, ZSWIM7, LRG1, MRPS17P1, IGHVII-20-3, CTB-134H23.3, MCCC2, SPATA21, NXNL2, NTRK3, RINL, SCAI, TNFRSF9, DNAJC5G,
XKR5, ZNF721, ABHD1, SULT1C4, IYD, SLC36A3, TSGA13, DGKH, B3GNT4, TRPM8, MAPK13, WDR93, SPATA6L, GAPDHP66, GTF2IP11, ZNF793, SLC51A, LINC02898, KRT42P, ZNG1F, CFAP69, FLCN, OVOS2P, RP11-208P4.1, NCR1,
CCDC30, CYP2B7P, CRX, CMBL, FAM3B, TMEM231, STRC, ZFP14, ZNF585B, BDH1, GYG2, SLC60A1, HMGB1P8, TM2D1, ZNF670-ZNF695, PDE4C, AGBL4, RP11-74M13.4, DNAJC7, CDH17, C6orf163, SRPK3, ITGAD, NPIPA2, CYP4F3,
IKZF3, ZNF529, PRLHR, LDLRAD1, AKNA, RABL3, PGCKA1, CFAP92, PCDHA4, ZIM3, PCDHGA8, ZNF843, SFTPB, ILDR2, LUC7L, CIROZ, STMND1, CEP89, MPV17L, PIGR, GRK4, OLA1P3, TMEM68, ALPK1, ATP1B4,
RP11-288H12.3, MTND5P10, SLC52A1, SLC25A34, SPEF2, PPP5D1P, SLC14A2, KRTAP9-6, KCNB1, ANKLE1, LCA5L, SMIM14, RP11-548H18.2, GNPTG, SIGLEC8, FAM221A, FFAR2, GMFG, FGF13, Z97634.3, CFAP299, DNAAF1, TVP23C, LINC02210, ZC3H12D,
CASP10, PRAM1, MGAT4C, GADL1, ZNF785, HUNK, LONP2, IGSF6, HFE, RDH13, TM4SF19, CYP4B1, HERC2P9, TSLIG3C, ZNF844, RP11-231P20.2, DUOX1, RP11-515E23.1, AC156455.2, TUBG2, KLRD1, KLK10, DENND5B, BCL2L15, PSPN,
MYL10, TLR10, GPR37L1, RP11-153M7.3, CFAP107, EYS, FAM227A, SPN, SENP7, C2orf81, RP1-217P22.2, PDE6A, PLEKHD1, A2ML1, PTEN, SPESP1, CATSPERG, RP11-454F8.2, FAAP24, LCN15, KLF2P4, PSMG4, RP11-536C10.3, ATP6V0D2, IGHVII-23-1,
FN3K, ARHGAP15, MTPAP, TF, GOLGA8R, ZNF674, SPACA6, MBD5, NLRP12, ATP6V0A2, RIT1, RASSF6, UGT2A1, NOTO, RP11-624J6.2, IFT38, FCAR, FTLP2, RP11-266L9.1, RAB40B, GATAD1, HSPE1P10, CLEC7A, SERPINA10, ATRX

Transcription factor: CARF (calcium responsive transcription factor)
